GRK2 (G protein-coupled receptor kinase 2)
Homo sapiens, KEA3, ARCHS4.coexp library

Content: genes co-expressed with the kinase across public RNA-seq samples

Co-expressed genes (300):
DENND1C, ZDHHC18, LIMD2, P2RY13, NCF1C, KLF16, GNB2, RELT, SELL, ADGRE5, RASGRP2, GNAI2, ATXN7L3, BTN3A1, SLC45A4, ITGAL, TMEM259, ARHGAP4, ARRB2, PLEKHO2, SNRNP70, ITGB2, ADGRG3, RGS19, LILRA6,
TGFB1, ZNF865, CYBA, KCNAB2, CSK, ADGRE3, UPF1, OSCAR, FBRS, DENND4B, HCLS1, MAP3K3, MYO15B, FAM193B, RAB35, CYTH4, FLOT2, OGFR, ARHGAP9, PREX1, VNN2, RXRA, FUT7, FRAT2, MAN2B1,
FCN1, VASP, WDTC1, MICAL1, PTAFR, ARHGAP30, RGS14, NOP53, SHKBP1, IMPDH1, EVI2B, DYSF, ICAM3, DOCK2, C5AR1, ZYX, CCDC88C, PTK2B, ZAP70, JAML, DOK3, FRAT1, CARMIL2, TYK2, TCIRG1,
SMAP2, PACS1, SIRPB1, APOBR, WAS, LRRC25, FGR, RASSF2, LCP1, ANAPC2, SBF1, TNK2, NCF1, TMC6, WIPF1, PRKD2, DCAF15, RARA, LGALS9, RAPGEF1, HLA-A, RAB43, LILRA2, RPS6KA1, HLA-B,
NLRC5, SECTM1, CTDSP1, TNFRSF14, CYTH1, TBC1D10C, NADK, PSD4, MSRB1, TSC22D4, GPSM3, MYO9B, INPP5D, MBOAT7, LFNG, NCF2, ISY1-RAB43, ARHGEF2, RNF166, STK10, PSTPIP1, AKNA, SEPTIN9, LYN, CLASRP,
MYO1G, UNC93B1, ZBTB7B, CXCR1, EML3, TAP2, FFAR2, PBX2, CPPED1, CSF3R, STK40, YPEL3, SPI1, PHOSPHO1, ZNF467, AP5B1, KMT2B, ADAM8, ATP2A3, RPS6KA4, PPP6R1, CFP, NCF1B, USF2, CSNK1G2,
S1PR4, SIRPB2, PPP1R12C, ABHD17A, TEPSIN, IL17RA, RIN3, SH3BP1, MAP3K11, DNM2, THEMIS2, REXO1, PPM1F, COTL1, TTC7A, PRKCD, RNF44, CORO1A, MYO1F, PNPLA6, CCDC88B, GMIP, ELF4, UNC13D, RAC2,
CEACAM3, CSF2RB, SAP25, RIPOR2, LILRA1, PROK2, MLLT6, RASAL3, APBB1IP, STAT6, PPP1R18, CTSS, ABCA7, TRABD, TLR8, HLA-E, ARHGEF18, RHOG, ALOX5, LRP10, SYK, SIGLEC5, STXBP2, TXNIP, GLT1D1,
ANXA11, ATG16L2, SLC12A9, FGD3, PPP1R9B, NBEAL2, LILRB3, RASGRP4, TRANK1, FES, MMP25, TLE5, PITPNM1, TFEB, ANKRD13D, DOCK8, MEF2D, PTPN6, ENGASE, SBNO2, MSN, FPR2, LENG8, NUP210, ARHGAP27,
LILRB2, DPEP2, SASH3, DENND3, CXCR2, SF1, FMNL1, EFHD2, ABTB1, FAM53B, PIK3CD, SIGLEC14, MCL1, MARK2, GRK6, CD37, MNDA, NCF4, HK3, PARVG, SH3BP2, MED25, R3HDM4, ACAP1, IL4R,
IL6R, DGKZ, PARP10, SETD1B, MXD1, CAPN15, TMC8, PKN1, IL16, TLN1, CORO7, TNFRSF10C, FAM78A, TNFRSF1B, KLF13, HDAC7, STAT5B, MOB3A, SH3BP5L, ARHGAP45, SEMA4D, NFAM1, PXN, ARHGEF1, FCGR3B,
PLCB2, ZNF316, DHX34, PBXIP1, PGGHG, EHBP1L1, HCK, CARD11, MKNK2, LAPTM5, LRCH4, FPR1, HDAC10, HLA-C, LSP1, EVL, FAM157A, IFITM2, KLF2, NRROS, SUN2, ADCY7, SIPA1, ARAP1, XPO6
